Organism: Rattus norvegicus
Source: Rat Genome Database, Mammalian Phenotype annotations

Genes whose perturbation gives this phenotype (1):
- Tp53 (tumor protein p53): PMID:28834365

Further genes annotated to more specific terms (2):
Gla, Ctns

Phenotype: abnormal vacuole morphology
any structural anomaly in the closed structures, found only in eukaryotic cells, that are completely surrounded by unit membrane and contain liquid material
Identifier: MP:0020851
Parent terms: is a abnormal intracellular organelle morphology
Child terms with annotated genes: abnormal lysosome morphology (2)
